# GO0044344 cellular response to fibroblast growth factor stimulus

Organism: Homo sapiens
Source: miEAA, miRWalk GO mature

microRNAs (38):
hsa-let-7a-5p, hsa-let-7d-5p, hsa-let-7f-5p, hsa-miR-1-3p, hsa-miR-106a-5p, hsa-miR-1180-3p, hsa-miR-124-3p, hsa-miR-125a-5p, hsa-miR-146a-5p, hsa-miR-155-5p, hsa-miR-15b-5p, hsa-miR-16-5p, hsa-miR-17-5p, hsa-miR-196a-5p, hsa-miR-199a-3p, hsa-miR-19b-3p, hsa-miR-204-5p, hsa-miR-20a-5p, hsa-miR-216a-5p, hsa-miR-24-3p, hsa-miR-25-3p, hsa-miR-26b-5p, hsa-miR-30a-5p, hsa-miR-320a-3p, hsa-mir-328,
hsa-miR-328-3p, hsa-miR-330-3p, hsa-miR-335-5p, hsa-miR-34a-5p, hsa-miR-373-3p, hsa-miR-484, hsa-mir-520c, hsa-miR-520c-3p, hsa-miR-608, hsa-miR-708-5p, hsa-miR-744-5p, hsa-miR-93-5p, hsa-miR-98-5p
